fucosylgalactoside 3-alpha-galactosyltransferase activity
Rattus norvegicus, Gene Ontology annotations

Catalysis of the reaction: UDP-galactose + glycoprotein-alpha-L-fucosyl-(1,2)-D-galactose = UDP + glycoprotein-alpha-D-galactosyl-(1,3)-(alpha-L-fucosyl-(1,2))-D-galactose.

Identifier: GO:0004381
Synonyms: glycoprotein-fucosylgalactoside alpha-galactosyltransferase activity
Parent terms: is a UDP-galactosyltransferase activity
Aspect: molecular function
Evidence codes: IEA electronic annotation; ISO sequence orthology; ISS sequence or structural similarity

Genes annotated directly (2):
- Abo (ABO, alpha 1-3-N-acetylgalactosaminyltransferase and alpha 1-3-galactosyltransferase): enables, IEA; ISS; ISO
- Abo3 (histo-blood group ABO system transferase 3): enables, IEA; ISS
